positive regulation of cellular component organization
Mus musculus, Gene Ontology annotations

Any process that activates or increases the frequency, rate or extent of a process involved in the formation, arrangement of constituent parts, or disassembly of cell structures, including the plasma membrane and any external encapsulating structures such as the cell wall and cell envelope.

Identifier: GO:0051130
Synonyms: positive regulation of cell organisation; up regulation of cell organization; up-regulation of cell organization; upregulation of cell organization
Parent terms: is a positive regulation of cellular process; is a regulation of cellular component organization
Regulates: positively regulates cellular component organization
Child terms with annotated genes: positive regulation of organelle organization (553); positive regulation of very-low-density lipoprotein particle remodeling (3); positive regulation of protein-containing complex assembly (234); positive regulation of cell projection organization (487); positive regulation of protein-containing complex disassembly (40); positive regulation of integrin biosynthetic process (3); positive regulation of endocytosis (207); positive regulation of synapse structural plasticity (4); positive regulation of syncytium formation by plasma membrane fusion (28); positive regulation of phospholipid translocation (6); positive regulation of erythrocyte enucleation (1); positive regulation of synapse maturation (8); positive regulation of inclusion body assembly (9); positive regulation of chylomicron remodeling (1); positive regulation of cell-substrate junction organization (42); positive regulation of hyaluranon cable assembly (3); positive regulation of postsynaptic membrane organization (9); positive regulation of presynaptic membrane organization (2); positive regulation of synaptic vesicle membrane organization (16); positive regulation of cell junction assembly (116); positive regulation of supramolecular fiber organization (184); positive regulation of extracellular matrix organization (34); positive regulation of iron-sulfur cluster assembly (1); positive regulation of adherens junction organization (2); positive regulation of membrane tubulation (4); positive regulation of neuromuscular junction development (5); positive regulation of tight junction disassembly (5); positive regulation of membrane invagination (18); positive regulation of mitotic nuclear envelope disassembly (1); positive regulation of presynapse assembly (2); positive regulation of plasma membrane repair (4); positive regulation of synapse pruning (1); positive regulation of blood microparticle formation (2); positive regulation of barbed-end actin filament capping (2)
Aspect: biological process
Further genes annotated only to more specific terms: 1311
Evidence codes: IEA electronic annotation; IMP mutant phenotype

Genes annotated directly (1):
- Pafah1b1 (platelet-activating factor acetylhydrolase, isoform 1b, subunit 1): involved in, IMP PMID:23533177

Genes annotated directly: involved in, IEA (11):
- Add1 (adducin 1)
- Arap1 (ArfGAP with RhoGAP domain, ankyrin repeat and PH domain 1)
- Atr (ataxia telangiectasia and Rad3 related)
- Cdc42 (cell division cycle 42)
- Fmr1 (fragile X messenger ribonucleoprotein 1)
- Hdac6 (histone deacetylase 6)
- Hip1r (huntingtin interacting protein 1 related)
- Insr (insulin receptor)
- P2rx7 (purinergic receptor P2X, ligand-gated ion channel, 7)
- Pik3r1 (phosphoinositide-3-kinase regulatory subunit 1)
- Ptprj (protein tyrosine phosphatase receptor type J)
